# methylammonium transmembrane transporter activity

Organism: Schizosaccharomyces pombe
Source: Gene Ontology annotations
Aspect: molecular function
Evidence codes: IMP mutant phenotype

Enables directed movement of methylammonium, CH3NH2, from one side of a membrane to the other.

Genes annotated directly (2):
- amt2 (plasma membrane ammonium transmembrane transporter Amt2): enables, IMP PMID:16999738
- amt3 (plasma membrane ammonium transmembrane transporter Amt3): enables, IMP PMID:16999738

Identifier: GO:0015200
Parent terms: is a amine transmembrane transporter activity
